Organism: Homo sapiens
Source: MSigDB 2026.2.Hs, GO biological process

Members (1009):
ABCA1 ABCA2 ABCA3 ABCB7 ABHD17A ABHD8 ABI2 ABI3 ABITRAM ABL1 ACE ACE2 ACTG1 ACTR2 ACTR3 ACVRL1 ADAM22 ADAM23 ADAMTS16 ADCY7 ADD1 ADD2 ADD3 ADNP AFG2A
AFG2B AGRN AGT AIDA AIRIM AJUBA AKAP9 AKIRIN1 AKT1 ALMS1 ALOX15 AMBRA1 AMOT ANKRA2 ANKRD27 ANKRD28 ANKRD53 ANLN APC APLNR APOA1 APOD APOE APP ARAP1
ARF4 ARF6 ARFGEF1 ARHGAP18 ARHGAP24 ARHGAP28 ARHGAP32 ARHGAP33 ARHGAP35 ARHGAP4 ARHGAP40 ARHGAP44 ARHGAP6 ARHGEF10 ARHGEF10L ARHGEF15 ARHGEF18 ARHGEF7 ARHGEF9 ARL2 ARMCX5-GPRASP2 ARPC2 ARPC5 ARPC5L ASAP3
ASB2 ASIC1 ASIC2 ATG2A ATG3 ATG5 ATM ATP13A2 ATP8B1 ATR AUTS2 AVIL BAG4 BAG5 BAIAP2 BAIAP2L1 BAIAP2L2 BAK1 BAX BBC3 BBS10 BBS4 BCL11A BCL2L11 BDNF
BECN1 BID BIK BIN1 BMF BMP7 BRCA1 BRCC3 BRK1 BRSK1 BTK C10orf90 C15orf62 C9orf72 CAMSAP1 CAMSAP2 CAMSAP3 CAND1 CAPG CAPN2 CAPRIN1 CAPZA1 CAPZA2 CAPZA3 CAPZB
CARD8 CARMIL1 CARMIL2 CARMIL3 CASKIN1 CASP1 CASR CAV1 CAV3 CBLN1 CCDC141 CCDC15 CCDC88A CCL11 CCL19 CCL21 CCL24 CCL26 CCN2 CCP110 CCR7 CCSAP CD36 CD47 CDC42
CDC42EP1 CDC42EP2 CDC42EP3 CDC42EP4 CDC42EP5 CDH17 CDH5 CDK10 CDK2 CDK5R1 CDK5RAP2 CDKL1 CDKL5 CEP120 CEP128 CEP135 CEP295 CEP295NL CEP76 CEP97 CFL1 CGNL1 CHD4 CHEK2 CHGA
CHMP1A CHMP1B CHMP2A CHMP2B CHMP3 CHMP4A CHMP4B CHMP4BP1 CHMP4C CHMP5 CHMP6 CHMP7 CHRNB2 CINP CKAP5 CLASP1 CLASP2 CLDN1 CLDN5 CLEC7A CLIP1 CLIP3 CLRN1 CLSTN1 CLSTN2
CLSTN3 CLU CNOT1 CNOT2 CNOT6 CNOT6L CNTNAP2 CNTROB COBL COL16A1 CORO1C COTL1 CPAP CPEB3 CPTP CRACD CRB3 CRBN CREB1 CRIPT CRMP1 CROCC CRTAC1 CRYAB CSF2
CSF3 CSNK1A1 CTNNB1 CTNNBIP1 CTTN CUL3 CUL5 CUX2 CX3CL1 CXCL13 CYFIP1 CYFIP2 CYLD CYRIA CYRIB DAAM2 DAB2IP DACT1 DAPK3 DCDC2 DCTN1 DDX3X DEF8 DHX33 DKK1
DLC1 DLG4 DLG5 DMTN DNAJA4 DNAJB1 DNAJB2 DNAJB3P DNAJB6 DNAJB8 DNAJC6 DOCK1 DOCK10 DOCK11 DOCK4 DPYSL3 DR1 DRAP1 DRG1 DSG3 DUSP22 DUSP3 DUT DYNC1H1 DYNC2LI1
DYNLT2B DYRK1A ECT2 EEF2K EFNA5 EIF2AK2 EIF4G1 ELAPOR1 EMILIN1 EML2 EML3 ENPP7 ENTR1 EP300 EPHA1 EPHA2 EPHA3 EPHA7 EPHB1 EPHB2 EPHB3 EPRS1 EPS8 EPS8L1 EPS8L2
EPS8L3 ERCC1 ESAM EVI5L EVL EZR F11R F2RL1 FAM107A FAM110C FAM120A FARP1 FARP2 FBLIM1 FBXL2 FCHSD1 FCHSD2 FER FERMT1 FERMT2 FES FEZ1 FEZ2 FHOD1 FHOD3
FLII FLNA FMR1 FNBP1L FNIP1 FNIP2 FSCN1 FUZ FZD1 G3BP1 G3BP2 GAK GAP43 GAPDH GBA2 GBP2 GBP5 GDF2 GDI2 GFAP GHRL GIT1 GLTP GNA13 GNAS
GNL3L GPC4 GPM6A GPM6B GPR65 GPRASP3 GPSM2 GREM1 GRID2 GSK3B GSN HAP1 HAS2 HAS3 HAUS1 HAUS2 HAUS3 HAUS4 HAUS5 HAUS6 HAUS7 HAUS8 HAX1 HCFC1 HCK
HCLS1 HDAC6 HES1 HGS HIP1R HMGB1 HNRNPU HRAS HRG HRK HSF1 HSP90AA1 HSPA1A HSPA1B HSPA2 HSPA5 HSPA8 HTR4 HTT HYAL1 IAPP ICAM5 ICE1 IFI16 IFNB1
IFNG IFT140 IFT20 IFT54 IFT88 IGF2BP1 IGLON5 IGSF11 IKBKB IKBKE IL17A IL1B IL1RAP IL1RAPL1 IL1RAPL2 IL5 INPP5J INPP5K INSM1 INTU IQSEC1 IQSEC2 IRGM IRX3 ISG15
ISL1 ITGB1BP1 JAM3 JMJD6 KANK1 KANK2 KANK3 KANK4 KAT2A KAT2B KATNIP KCNK13 KCNK6 KCTD10 KCTD17 KDR KIF14 KIF21A KIF24 KIF9 KIT LAMP2 LATS1 LATS2 LCAT
LCMT1 LDB1 LGALS3 LGI1 LHFPL4 LIMA1 LIMCH1 LIMK1 LIMK2 LIN7A LIN7B LIN7C LMOD1 LMOD2 LMOD3 LPAR1 LRFN1 LRFN3 LRFN4 LRFN5 LRP4 LRRC4B LRRC4C LRRK2 LRRTM2
LRRTM3 LRSAM1 LSAMP LUZP1 LZTS1 MACF1 MAP1B MAP2 MAP4 MAP4K4 MAPK15 MAPK8 MAPRE1 MAPRE3 MAPT MARCHF5 MARCHF7 MARK1 MARK2 MARK4 MAVS MCIDAS MDGA1 MECP2 MED25
MEF2C MEFV METTL18 MIEN1 MIR105-1 MIR138-1 MIR142 MIR144 MIR145 MIR149 MIR17 MIR18A MIR196A1 MIR19A MIR19B1 MIR20A MIR21 MIR214 MIR219A1 MIR27B MIR29B1 MIR431 MIR483 MIR9-1 MIR98
MMP1 MMP14 MMP3 MNS1 MOAP1 MPHOSPH9 MPP7 MSN MSTN MTM1 MTMR3 MTOR MTPN MTSS1 MUSK MYADM MYCBP2 MYD88 MYO10 MYO1C MYO3A MYO3B MYOC NAE1 NAPA
NAPB NAT9 NAV3 NBDY NCK1 NCK2 NCKAP1 NCKAP1L NCKIPSD NCLN NDEL1 NDRG4 NECTIN1 NECTIN3 NEDD8 NEGR1 NEK7 NEURL1 NF2 NLGN1 NLGN2 NLGN3 NLGN4X NLRC3 NME7
NOP53 NOTCH1 NPHP1 NPHP4 NPM1 NRG1 NRP1 NRXN1 NTM NTN1 NTNG2 NUDT16 NUMA1 NUMBL NUP62 NUPR1 OAZ3 OCLN ODAD3 ODF2 ODF2L OGT OPCML OPRD1 OR6A2
ORMDL1 ORMDL2 ORMDL3 OSBPL2 OSBPL3 OXT P2RX7 P2RY12 PAK1 PAK2 PAK3 PALM PAN2 PAN3 PAQR4 PARK7 PDCD6IP PDE4DIP PDLIM5 PDZD11 PEAK1 PEX5 PFN1 PFN2 PFN3
PHF23 PHLDB2 PIEZO1 PIK3CA PIK3R1 PIKFYVE PINK1 PIP4K2A PIP4K2B PIP4K2C PLA2G6 PLCE1 PLCG2 PLEK PLEK2 PLEKHG2 PLEKHM1 PLK1 PLK2 PLK4 PLPPR5 PLXNB3 POC1B PODXL POPDC1
PPARG PPFIA1 PPM1E PPM1F PPP1R16B PPP1R35 PPP1R9B PPP2CA PPP2CB PREX1 PRICKLE1 PRICKLE2 PRKAA1 PRKAA2 PRKACA PRKCA PRKCD PRKCE PRKCH PRKCZ PRKD1 PRKN PRRT2 PRUNE1 PSMC5
PSMC6 PSRC1 PTEN PTGER4 PTK2 PTK2B PTPN1 PTPN11 PTPN13 PTPN22 PTPRA PTPRD PTPRJ PTPRS PUM2 PXN PYCARD PYDC2 PYDC5 RAB10 RAB11A RAB11B RAB11FIP3 RAB17 RAB1B
RAB29 RAB3GAP1 RAB3GAP2 RAB3IP RAB40B RAB40C RAB5A RAB7A RABEP2 RABL3 RAC1 RAC2 RAC3 RACK1 RAF1 RALA RALB RAP1A RAP1B RAP1GAP RAP2A RAPGEF1 RAPGEF2 RAPGEF3 RAPGEF6
RASA1 RASIP1 RBM10 RBM14 RBX1 RCC1 RCC2 RDX REDIC1 REST RGCC RHOA RHOC RHOD RHOG RHOQ RHPN1 RHPN2 RHPN2P1 RIOK3 RIPOR2 RNF4 RNF5 RNF7 ROBO2
ROCK1 ROCK2 RPL13A RPS3 RTEL1 RTN4 RTN4R S100A10 S1PR1 S1PR2 SACS SAMD8 SASS6 SAXO1 SAXO6 SCFD1 SCIN SDC1 SDC2 SDC4 SDCBP SDCCAG8 SEC22B SELP SEMA4A
SEMA4C SEMA4D SENP1 SENP6 SEPTIN7 SEPTIN8 SEPTIN9 SERPINF2 SETD5 SFRP1 SGMS1 SH3GLB1 SH3PXD2B SH3YL1 SHANK1 SHANK3 SIGMAR1 SIRT3 SKA1 SKAP1 SLAIN1 SLAIN2 SLC12A5 SLC9A1 SLF1
SLF2 SLIT1 SLIT2 SLITRK1 SLITRK2 SLITRK3 SLITRK4 SLITRK5 SLITRK6 SLK SLX1A SLX1B SLX4 SMAD3 SMAD4 SMCR8 SMPD3 SNAI1 SNAI2 SNCA SNCAIP SNF8 SNX18 SNX30 SNX4
SNX7 SNX9 SORBS3 SORL1 SOST SOX9 SPAG5 SPHK1 SPHK2 SPICE1 SPIDR SPTBN2 SRC SRGAP1 SRGAP2 SRGAP2B SRGAP2C SRGAP3 SRPX2 SSH1 SSH2 SSH3 ST8SIA2 STAM STAP1
STAU2 STIL STK26 STMN2 STMP1 STUB1 STX18 STX1A STX1B STXBP1 STXBP6 STYXL1 SUB1 SUMO1 SVIL SVIP SWAP70 SYK SYNCRIP SYNDIG1 SYNE1 SYNE2 SYNGR3 SYNPO SYNPO2
SYNPO2L SYP TAC1 TACR1 TACSTD2 TAL1 TAPT1 TBC1D12 TBC1D14 TBC1D30 TBC1D7 TBCD TBX5 TCHP TEK TENM1 TENM2 TERF1 TERF2 TESK1 TFIP11 TFRC TGFB1 TGFB3 TGFBR1
TGFBR3 TGFBRAP1 THBS1 THBS2 THRA THY1 TIE1 TIRAP TJP1 TLN1 TLR2 TLR4 TLR6 TLR9 TMC8 TMEFF2 TMEM216 TMEM39A TMOD1 TMOD2 TMOD3 TMOD4 TMSB4X TNF TNFSF18
TNIK TOGARAM1 TP53 TPM1 TPPP TPPP2 TPPP3 TPR TRABD2A TRABD2B TRAF2 TRAPPC12 TREM2 TRIM11 TRIM31 TRIM32 TRIM37 TRIM47 TRIM65 TRIOBP TRPM2 TSC1 TSG101 TSLIG3A TTBK1
TUBB4A TWF1 TWF2 UBAP2L UBE2M UBE3B UBLCP1 UBQLN2 ULK1 UNC13B USP10 USP16 USP17L2 USP33 USP50 VAPA VASP VCL VCP VEGFA VIL1 VILL VPS11 VPS16 VPS18
VPS33A VPS35 VPS39 VPS41 VPS4A VPS4B VPS8 VSTM5 WAS WASF2 WASHC1 WASHC2C WASL WDPCP WDR44 WDR45 WIPI1 WNT1 WNT3A WNT4 WNT5A WNT7A WRAP73 XRCC5 YAP1
ZDHHC1 ZDHHC12 ZDHHC5 ZDHHC8 ZMYND10 ZMYND8 ZNF574 ZNF827 ZNFX1

Set: GOBP_REGULATION_OF_CELLULAR_COMPONENT_BIOGENESIS
regulation of cellular component biogenesis
Exact source: GO:0044087
